microRNA set: Hemangioma
Species: Homo sapiens
Database: miEAA, MNDR precursor

microRNAs (549):
hsa-mir-200b, hsa-mir-451a, hsa-mir-382, hsa-mir-3186, hsa-mir-3179-1, hsa-mir-218-1, hsa-mir-518a-1, hsa-mir-30e, hsa-mir-575, hsa-mir-548b, hsa-mir-519d, hsa-mir-4306, hsa-mir-298, hsa-mir-143, hsa-mir-20b, hsa-mir-517c, hsa-mir-323a, hsa-mir-1227, hsa-mir-520b, hsa-mir-582, hsa-mir-200a, hsa-mir-92a-1, hsa-mir-638, hsa-mir-326, hsa-mir-513b,
hsa-mir-525, hsa-let-7f-2, hsa-mir-193b, hsa-mir-520e, hsa-mir-2355, hsa-mir-542, hsa-mir-635, hsa-mir-515-2, hsa-mir-34a, hsa-mir-379, hsa-mir-378f, hsa-mir-1258, hsa-mir-93, hsa-mir-195, hsa-mir-567, hsa-mir-1302-2, hsa-mir-215, hsa-mir-485, hsa-mir-18b, hsa-mir-519a-1, hsa-mir-628, hsa-mir-1266, hsa-mir-708, hsa-mir-500b, hsa-mir-203a,
hsa-mir-25, hsa-mir-188, hsa-mir-147a, hsa-mir-1207, hsa-mir-132, hsa-mir-561, hsa-mir-299, hsa-mir-331, hsa-mir-185, hsa-mir-941-3, hsa-mir-495, hsa-mir-1184-1, hsa-mir-181b-1, hsa-mir-564, hsa-mir-663a, hsa-mir-668, hsa-mir-181b-2, hsa-mir-516b-1, hsa-mir-516a-1, hsa-mir-663b, hsa-mir-211, hsa-mir-7-1, hsa-mir-760, hsa-mir-577, hsa-mir-27b,
hsa-mir-95, hsa-mir-21, hsa-mir-99b, hsa-mir-1286, hsa-mir-320d-2, hsa-mir-610, hsa-mir-433, hsa-mir-510, hsa-mir-662, hsa-mir-208b, hsa-mir-190b, hsa-mir-544b, hsa-mir-22, hsa-mir-648, hsa-mir-630, hsa-let-7a-1, hsa-mir-3130-2, hsa-mir-942, hsa-mir-1827, hsa-mir-591, hsa-mir-1296, hsa-mir-300, hsa-mir-520f, hsa-mir-509-2, hsa-mir-376b,
hsa-mir-671, hsa-mir-27a, hsa-mir-1301, hsa-mir-19b-1, hsa-mir-589, hsa-mir-519c, hsa-mir-101-2, hsa-mir-23b, hsa-mir-550a-3, hsa-mir-1256, hsa-mir-148b, hsa-mir-1287, hsa-mir-378d-1, hsa-mir-487b, hsa-mir-411, hsa-mir-30c-2, hsa-mir-28, hsa-mir-504, hsa-mir-922, hsa-mir-1245b, hsa-mir-516b-2, hsa-mir-516a-2, hsa-mir-103b-1, hsa-mir-1249, hsa-mir-526b,
hsa-mir-145, hsa-mir-488, hsa-mir-1-2, hsa-mir-519b, hsa-mir-425, hsa-mir-9-1, hsa-mir-539, hsa-mir-625, hsa-mir-448, hsa-mir-518c, hsa-mir-190a, hsa-mir-532, hsa-mir-548a-2, hsa-mir-3151, hsa-mir-621, hsa-mir-103b-2, hsa-mir-1299, hsa-mir-383, hsa-mir-335, hsa-mir-632, hsa-mir-758, hsa-mir-595, hsa-mir-1260a, hsa-mir-33a, hsa-mir-622,
hsa-let-7g, hsa-mir-421, hsa-mir-616, hsa-mir-346, hsa-mir-196b, hsa-mir-187, hsa-mir-601, hsa-mir-526a-1, hsa-mir-196a-1, hsa-mir-675, hsa-let-7a-2, hsa-mir-339, hsa-mir-619, hsa-mir-320a, hsa-mir-657, hsa-mir-518e, hsa-mir-3940, hsa-mir-129-2, hsa-mir-2110, hsa-mir-33b, hsa-mir-449b, hsa-mir-484, hsa-mir-422a, hsa-let-7f-1, hsa-mir-766,
hsa-mir-450b, hsa-mir-129-1, hsa-mir-1293, hsa-mir-361, hsa-mir-3179-3, hsa-mir-96, hsa-let-7b, hsa-mir-1471, hsa-mir-769, hsa-mir-302c, hsa-mir-199a-1, hsa-mir-655, hsa-mir-1323, hsa-mir-514a-2, hsa-mir-486-1, hsa-mir-885, hsa-mir-520h, hsa-mir-548d-1, hsa-mir-134, hsa-mir-345, hsa-mir-139, hsa-mir-519a-2, hsa-mir-320e, hsa-mir-490, hsa-mir-640,
hsa-mir-15a, hsa-mir-106b, hsa-mir-506, hsa-mir-627, hsa-mir-1285-2, hsa-mir-450a-1, hsa-mir-302b, hsa-mir-30c-1, hsa-mir-509-3, hsa-mir-1302-6, hsa-mir-514a-1, hsa-mir-424, hsa-mir-593, hsa-mir-363, hsa-mir-324, hsa-mir-1234, hsa-mir-378i, hsa-mir-16-1, hsa-mir-320c-1, hsa-mir-1183, hsa-mir-125a, hsa-mir-518b, hsa-mir-218-2, hsa-mir-105-2, hsa-mir-221,
hsa-mir-524, hsa-mir-127, hsa-mir-328, hsa-mir-552, hsa-mir-654, hsa-mir-660, hsa-mir-1302-8, hsa-mir-26a-2, hsa-mir-29b-2, hsa-mir-518f, hsa-mir-935, hsa-mir-224, hsa-mir-182, hsa-mir-513c, hsa-mir-297, hsa-mir-508, hsa-mir-519e, hsa-mir-136, hsa-mir-492, hsa-let-7c, hsa-mir-320c-2, hsa-mir-26a-1, hsa-mir-148a, hsa-mir-502, hsa-mir-658,
hsa-mir-423, hsa-mir-1290, hsa-mir-527, hsa-mir-29c, hsa-mir-1305, hsa-mir-186, hsa-mir-140, hsa-mir-329-1, hsa-mir-338, hsa-mir-596, hsa-mir-17, hsa-mir-602, hsa-mir-365b, hsa-mir-34b, hsa-let-7d, hsa-mir-133a-2, hsa-mir-489, hsa-mir-301b, hsa-mir-1302-7, hsa-mir-216a, hsa-mir-1297, hsa-mir-1-1, hsa-mir-501, hsa-mir-520c, hsa-mir-551a,
hsa-mir-375, hsa-mir-24-1, hsa-mir-149, hsa-mir-611, hsa-mir-7-3, hsa-mir-183, hsa-mir-92b, hsa-mir-337, hsa-mir-101-1, hsa-mir-124-3, hsa-mir-130b, hsa-mir-194-2, hsa-mir-550a-1, hsa-mir-3179-2, hsa-mir-941-1, hsa-mir-30a, hsa-mir-105-1, hsa-mir-450a-2, hsa-mir-1179, hsa-mir-376c, hsa-mir-1247, hsa-mir-212, hsa-mir-141, hsa-mir-3130-1, hsa-mir-612,
hsa-mir-455, hsa-mir-205, hsa-mir-125b-2, hsa-mir-19a, hsa-mir-941-4, hsa-mir-29a, hsa-mir-146a, hsa-mir-92a-2, hsa-mir-199b, hsa-mir-1236, hsa-mir-1271, hsa-mir-378c, hsa-mir-302f, hsa-mir-1322, hsa-mir-196a-2, hsa-mir-521-1, hsa-mir-191, hsa-mir-503, hsa-mir-1245a, hsa-mir-106a, hsa-mir-1915, hsa-mir-100, hsa-mir-138-1, hsa-mir-647, hsa-mir-103a-1,
hsa-mir-24-2, hsa-mir-512-2, hsa-mir-1246, hsa-mir-544a, hsa-mir-296, hsa-mir-550a-2, hsa-mir-130a, hsa-mir-642a, hsa-mir-26b, hsa-mir-509-1, hsa-mir-615, hsa-mir-605, hsa-mir-302a, hsa-mir-1231, hsa-mir-548a-1, hsa-mir-1273c, hsa-mir-378h, hsa-mir-20a, hsa-mir-661, hsa-mir-659, hsa-mir-1909, hsa-mir-513a-1, hsa-mir-210, hsa-mir-329-2, hsa-mir-590,
hsa-mir-522, hsa-mir-652, hsa-mir-1972-1, hsa-mir-491, hsa-mir-592, hsa-mir-202, hsa-mir-302e, hsa-mir-933, hsa-mir-548a-3, hsa-mir-1275, hsa-mir-767, hsa-mir-122, hsa-mir-483, hsa-mir-583, hsa-mir-372, hsa-mir-374a, hsa-mir-410, hsa-mir-181d, hsa-mir-520a, hsa-let-7i, hsa-mir-633, hsa-mir-147b, hsa-mir-31, hsa-mir-7-2, hsa-mir-320b-1,
hsa-mir-340, hsa-mir-432, hsa-mir-570, hsa-mir-545, hsa-mir-378g, hsa-mir-325, hsa-mir-498, hsa-mir-133b, hsa-mir-636, hsa-mir-376a-2, hsa-mir-1302-3, hsa-mir-323b, hsa-mir-500a, hsa-mir-34c, hsa-mir-574, hsa-mir-128-1, hsa-mir-208a, hsa-mir-362, hsa-mir-378b, hsa-mir-598, hsa-mir-222, hsa-mir-371a, hsa-mir-381, hsa-mir-449a, hsa-mir-214,
hsa-mir-3196, hsa-mir-216b, hsa-mir-548d-2, hsa-mir-384, hsa-mir-507, hsa-mir-192, hsa-mir-1202, hsa-mir-512-1, hsa-mir-599, hsa-mir-1224, hsa-mir-193a, hsa-mir-571, hsa-mir-451b, hsa-mir-135a-1, hsa-mir-515-1, hsa-mir-370, hsa-mir-523, hsa-mir-429, hsa-mir-1229, hsa-mir-197, hsa-mir-133a-1, hsa-mir-603, hsa-mir-378d-2, hsa-mir-526a-2, hsa-mir-600,
hsa-mir-718, hsa-mir-146b, hsa-mir-126, hsa-mir-514a-3, hsa-mir-874, hsa-mir-493, hsa-mir-629, hsa-mir-711, hsa-mir-128-2, hsa-mir-614, hsa-mir-124-2, hsa-mir-505, hsa-mir-153-1, hsa-mir-217, hsa-mir-18a, hsa-mir-103a-2, hsa-mir-30d, hsa-mir-153-2, hsa-mir-1228, hsa-mir-1303, hsa-mir-142, hsa-let-7e, hsa-mir-664a, hsa-mir-584, hsa-mir-572,
hsa-mir-487a, hsa-mir-873, hsa-mir-431, hsa-mir-378e, hsa-mir-16-2, hsa-mir-23a, hsa-mir-302d, hsa-mir-377, hsa-mir-520g, hsa-mir-150, hsa-mir-1302-1, hsa-mir-155, hsa-mir-138-2, hsa-mir-19b-2, hsa-mir-151a, hsa-mir-1181, hsa-mir-124-1, hsa-mir-204, hsa-mir-107, hsa-mir-454, hsa-mir-550b-1, hsa-mir-744, hsa-mir-199a-2, hsa-mir-569, hsa-mir-3163,
hsa-mir-608, hsa-mir-449c, hsa-mir-1180, hsa-mir-15b, hsa-mir-135b, hsa-mir-557, hsa-mir-99a, hsa-mir-765, hsa-mir-151b, hsa-mir-517a, hsa-mir-520d, hsa-mir-641, hsa-mir-494, hsa-mir-646, hsa-mir-152, hsa-mir-144, hsa-mir-367, hsa-mir-1469, hsa-mir-10a, hsa-mir-9-3, hsa-mir-1302-5, hsa-mir-409, hsa-mir-194-1, hsa-mir-548c, hsa-mir-200c,
hsa-mir-3148, hsa-mir-32, hsa-mir-30b, hsa-mir-521-2, hsa-mir-223, hsa-mir-513a-2, hsa-mir-452, hsa-mir-320b-2, hsa-mir-365a, hsa-let-7a-3, hsa-mir-330, hsa-mir-1302-4, hsa-mir-125b-1, hsa-mir-10b, hsa-mir-181a-2, hsa-mir-497, hsa-mir-1285-1, hsa-mir-369, hsa-mir-617, hsa-mir-373, hsa-mir-9-2, hsa-mir-342, hsa-mir-29b-1, hsa-mir-550b-2, hsa-mir-938,
hsa-mir-4257, hsa-mir-181a-1, hsa-mir-637, hsa-mir-135a-2, hsa-mir-650, hsa-mir-1233-2, hsa-mir-624, hsa-mir-642b, hsa-mir-499b, hsa-mir-378a, hsa-mir-376a-1, hsa-mir-320d-1, hsa-mir-2861, hsa-mir-499a, hsa-mir-181c, hsa-mir-301a, hsa-mir-518a-2, hsa-mir-198, hsa-mir-944, hsa-mir-1233-1, hsa-mir-98, hsa-mir-374b, hsa-mir-511, hsa-mir-154
